Organism: Caenorhabditis elegans
Source: WormBase phenotype annotations

Genes whose perturbation gives this phenotype (83):
- 21ur-13027 (ncRNA): (allele) WBPaper00043908
- acr-10 (AcetylCholine Receptor): (allele) WBPaper00043908
- acr-15 (Acetylcholine receptor subunit alpha-type acr-15): (allele) WBPaper00043908
- acr-18 (AcetylCholine Receptor): (allele) WBPaper00043908
- acr-2 (Acetylcholine receptor subunit beta-type acr-2): (allele) WBPaper00043908
- acr-23 (Acetylcholine receptor monepantel-1;Betaine receptor acr-23): (allele) WBPaper00043908
- acr-3 (Acetylcholine receptor subunit beta-type acr-3): (allele) WBPaper00043908
- apb-1 (AP complex subunit beta): (allele) WBPaper00043908
- asic-1 (Degenerin-like protein asic-1): (allele) WBPaper00043908
- bas-1 (Aromatic-L-amino-acid decarboxylase): (allele) WBPaper00043908
- basl-1 (Aromatic-L-amino-acid decarboxylase): (allele) WBPaper00043908
- C29E6.8 (ncRNA): (allele) WBPaper00043908
- C38D9.2 (RING-type domain-containing protein): (allele) WBPaper00043908
- del-4 (Amiloride-sensitive sodium channel): (allele) WBPaper00043908
- del-9 (DEgenerin Like): (allele) WBPaper00043908
- delm-2 (DEgenerin Linked to Mechanosensation): (allele) WBPaper00043908
- dop-2 (Dopamine receptor 2): (allele) WBPaper00043908
- eat-16 (RGS domain-containing protein;Regulator of G-protein signaling 7): (allele) WBPaper00043908
- egg-5 (Inactive protein-tyrosine phosphatase egg-5): (allele) WBPaper00043908
- egl-10 (Regulator of G-protein signaling egl-10): (allele) WBPaper00043908
- egl-14: (allele) WBPaper00043908
- egl-17 (uncharacterized protein): (allele) WBPaper00043908
- egl-18 (Putative transcription factor egl-18): (allele) WBPaper00043908
- egl-24: (allele) WBPaper00043908
- egl-27 (Egg-laying defective protein 27;GATA-type domain-containing protein): (allele) WBPaper00043908
- egl-32: (allele) WBPaper00043908
- egl-33: (allele) WBPaper00043908
- egl-42: (allele) WBPaper00043908
- egl-5 (Homeobox protein egl-5): (allele) WBPaper00043908
- ets-10 (ETS class transcription factor): (allele) WBPaper00043908
- F54E4.4 (ShKT domain-containing protein): (allele) WBPaper00043908
- F55A8.7: (allele) WBPaper00043908
- flp-16 (GQTFVRF-amide): (allele) WBPaper00043908
- flp-19 (WANQVRF-amide): (allele) WBPaper00043908
- flp-21 (GLGPRPLRF-amide): (allele) WBPaper00043908
- flp-25 (FMRF-Like Peptide): (allele) WBPaper00043908
- flp-6 (QQDSEVEREMM): (allele) WBPaper00043908
- flp-9 (KPSFVRF-amide 2): (allele) WBPaper00043908
- gld-1 (Female germline-specific tumor suppressor gld-1): (allele) WBPaper00043908
- gly-2 (Alpha-1,6-mannosylglycoprotein 6-beta-N-acetylglucosaminyltransferase): (allele) WBPaper00043908
- gpa-10 (Guanine nucleotide-binding protein alpha-10 subunit): (allele) WBPaper00043908
- gpa-14 (Guanine nucleotide-binding protein alpha-14 subunit): (allele) WBPaper00043908
- gpa-15 (Guanine nucleotide-binding protein alpha-15 subunit): (allele) WBPaper00043908
- gpa-17 (G Protein, Alpha subunit): (allele) WBPaper00043908
- gpa-2 (Guanine nucleotide-binding protein alpha-2 subunit): (allele) WBPaper00043908
- gpa-5 (Guanine nucleotide-binding protein alpha-5 subunit): (allele) WBPaper00043908
- gpa-8 (Guanine nucleotide-binding protein alpha-8 subunit): (allele) WBPaper00043908
- gpa-9 (Guanine nucleotide-binding protein alpha-9 subunit): (allele) WBPaper00043908
- hcf-1 (Host cell factor homolog hcf-1): (allele) WBPaper00043908
- ins-11 (B-chain-like peptide): (allele) WBPaper00043908
- ins-25 (INSulin related): (allele) WBPaper00043908
- ins-27 (INSulin related): (allele) WBPaper00043908
- ins-31 (INSulin related): (allele) WBPaper00043908
- ins-35 (INSulin related): (allele) WBPaper00043908
- K11G12.9 (ncRNA): (allele) WBPaper00043908
- lon-2 (LONg): (allele) WBPaper00043908
- mir-124 (ncRNA): (allele) WBPaper00043908
- mod-1 (Serotonin-gated chloride channel mod-1): (allele) WBPaper00043908
- nlp-18 (Neuropeptide-Like Protein): (allele) WBPaper00043908
- npr-11 (Putative neuropeptide Y receptor 11): (allele) WBPaper00043908
- npr-2 (G-protein coupled receptors family 1 profile domain-containing protein): (allele) WBPaper00043908
- npr-5 (G-protein coupled receptors family 1 profile domain-containing protein): (allele) WBPaper00043908
- ocr-3 (Ion transport domain-containing protein): (allele) WBPaper00043908
- ocrl-1 (Rho-GAP domain-containing protein): (allele) WBPaper00043908
- pmk-1 (Mitogen-activated protein kinase pmk-1): (allele) WBPaper00043908
- ser-4 (G-protein coupled receptors family 1 profile domain-containing protein): (allele) WBPaper00043908
- ser-5 (G-protein coupled receptors family 1 profile domain-containing protein): (allele) WBPaper00043908
- snf-1 (Sodium: Neurotransmitter symporter Family): (allele) WBPaper00043908
- srp-8 (Serpin domain-containing protein): (allele) WBPaper00043908
- syg-1 (Ig-like domain-containing protein;Synaptogenesis protein syg-1): (allele) WBPaper00043908
- T19A6.1 (PQ-loop repeat-containing protein 1): (allele) WBPaper00043908
- tbh-1 (Tyramine beta-hydroxylase): (allele) WBPaper00043908
- trp-1 (Transient receptor ion channel domain-containing protein;Transient-receptor-potential-like protein): (allele) WBPaper00043908
- trpa-1 (Ion transport domain-containing protein;Transient receptor potential cation channel subfamily A member 1 homolog): (allele) WBPaper00043908
- trpa-2 (Ion_trans domain-containing protein): (allele) WBPaper00043908
- tyra-3 (G-protein coupled receptors family 1 profile domain-containing protein): (allele) WBPaper00043908
- unc-105 (Degenerin-like protein unc-105): (allele) WBPaper00043908
- unc-122 (Olfactomedin-like domain-containing protein): (allele) WBPaper00043908
- unc-18 (Acetylcholine regulator unc-18): (allele) WBPaper00043908
- unc-2 (Voltage-dependent calcium channel type A subunit alpha-1): (allele) WBPaper00043908
- unc-29 (Acetylcholine receptor subunit beta-type unc-29): (allele) WBPaper00043908
- unc-8 (Degenerin unc-8): (allele) WBPaper00043908
- zyg-9 (Zygote defective protein 9): (allele) WBPaper00043908

Phenotype: tail bend angle increased
Animals exhibit an increase in the extent of the maximum flex of the most posterior portion of the animal compared to control animals.
Identifier: WBPhenotype:0002289
Parent terms: is a tail bend angle variant
